# HOXB2 (homeobox B2)

Organism: Homo sapiens
Source: ChEA3 tissue library, brain
Content: genes co-expressed with the factor in samples of this tissue

Co-expressed genes (300):
CTB-63M22.1, RPS21, RPL11, RPS13, RPL13, NACA, RPL36, RPL38, RPL24, RPL10A, RP11-621K7.1, FAM110A, ZNF90, RPL32, RPS2, RPS17, AC016739.2, RPL12, RPL28, AC006386.1, AC012005.1, RP11-864N7.2, RPS20, NOP53, RPL35A,
RPL37A, RPS23, RPL17, RP11-36C20.1, RPLP0P2, RPL22, AC010970.2, RPL7A, H3-3A, RPL23, RPL17-C18orf32, AC018738.2, NACA4P, IGDCC3, RPS16, RPS12P5, RP11-452G18.2, PCBP2, RPL6, RPL13A, RPL35, RP11-314A20.1, RPL27, RPS12, RPS26,
RPL37, RPS8, LRRC75A, RPSA, RPS29, DEFA9P, RPS10, RANBP1, BTF3, IGF2BP1, RPL14, RPS6, RPLP2, RP1-107N3.2, RPS25, RP11-338I24.1, AC017019.1, DEFB110, RP11-138A23.1, TRAJ43, MTND5P34, CTD-2206N4.1, RP11-536C10.21, RPL7AP13, ELOCP15,
ELOCP8, FCF1P9, RP11-960H2.1, CHEK2P5, BUB1P1, RP11-529J17.5, AC126407.1, DEFB128, USP9YP15, MTCYBP8, RP11-317O24.3, RP11-38O23.7, MTND3P20, CTD-2331H12.9, NPAP1P7, RP11-265D20.1, AC015818.6, RP5-1014O16.9, RPL35AP12, RP4-655L22.5, RP11-5P18.11, RP11-552J9.13, PTP4A1P5, CH17-60O17.1, OR2A41P,
RP5-891H21.1, MTND4LP26, TRAJ59, RP11-366N18.5, YAP1P2, XGY1, RP11-275O4.4, RP11-485B17.3, IGLV3-17, TAAR7P, RP11-413N13.1, CTD-2151L9.2, AF196972.10, CTD-3216D2.4, RFPL4AP5, TRAPPC2P8, GU182353.5, GU182355.5, AC005042.1, AC006499.9, AC008622.1, AC010518.2, AC011380.1, AC012363.1, AC016734.1,
AC022210.1, AC026449.1, AC055866.1, AC063956.1, AC063956.2, AC069499.1, AC073130.2, AC098784.1, AC104581.1, AC105009.1, AL135842.1, AL138751.1, AL158839.1, AL162426.1, AL356135.1, AP001888.1, CH17-184J24.5, CR759815.1, CR847794.1, CT476828.15, CT476828.7, CT476828.8, GU182339.12, GU182339.6, GU182343.5,
GU182347.12, GU182352.6, GU182354.3, GU182354.5, GU182358.3, IGHD1-1, IGHD1-14, IGHD1-20, IGHD1-26, IGHD1-7, IGHD1OR15-1A, IGHD1OR15-1B, IGHD2-15, IGHD2-2, IGHD2-21, IGHD2-8, IGHD3-16, IGHD3-22, IGHD3-3, IGHD3-9, IGHD4-11, IGHD4-17, IGHD4-23, IGHD4-4, IGHD4OR15-4A,
IGHD4OR15-4B, IGHD5-12, IGHD5-18, IGHD5-24, IGHD5-5, IGHD5OR15-5A, IGHD5OR15-5B, IGHD6-13, IGHD6-19, IGHD6-25, IGHD6-6, IGHD7-27, IGHVIII-22-2, MICG, NMTRS-TGA3-1, RP1-66C13.2, RP11-145M9.2, RP11-157B13.10, RP11-324E6.8, RP11-467N20.8, RP4-655C5.7, RP6-166C19.18, RP6-166C19.23, TEX28P1, TEX28P2,
TRBD1, TRDD1, TRDD2, TRDD3, USP9YP24, VN1R105P, WI2-1043J20.1, XXBAC-BCX105G6.11, ZNF736P12Y, IGHJ1P, IGHD2OR15-2A, IGHD2OR15-2B, IGLV3-30, ELOCP12, ELOCP6, RP11-1437A8.2, GU182360.3, RP11-395E19.5, RP11-586K12.7, KRT18P53, AL049872.1, AC018902.1, CT47A6, IGKV2-36, RP11-564H18.1,
TSPY16P, AC007322.5, REXO1L9P, CH17-184J24.3, CH17-184J24.4, CH17-220P3.1, CH17-220P3.2, CH17-220P3.3, RP11-453N3.7, RP5-1021I20.7, TSPY18P, TSPY19P, RP11-552E4.4, TRBJ2-1, MTND1P1, RP11-651H2.1, RP11-468N14.3, ELOCP35, TSPY21P, RP11-434J24.3, IGHVII-67-1, IGLJ4, RP11-163I18.2, RP13-34L8.8, RP6-166C19.17,
RP6-166C19.20, AC009121.1, IGHVIII-26-1, RP11-790L1.3, POLR2LP1, RP11-147B8.3, PRR20FP, TRAJ25, IGHV1-14, IGHV3-65, IGHVIII-67-3, ZYXP1, AC010518.3, RP11-390C19.1, RP11-539E17.3, HSFY7P, HSFY8P, LL22NC03-102D1.16, MTND2P3, RP11-73B8.3, RP11-373F14.1, AC078974.2, LCE3B, RP11-56L13.6, IGKV2-4,
IGLVVI-22-1, RP11-736K12.1, IGLJ6, LL22NC03-48A11.14, IGHJ2P, SNRPGP19, RP4-630C24.1, RP3-354N19.1, RP11-144A16.4, RP11-443C10.3, IGHVII-65-1, PLCE1P1, RP11-408E5.8, RP11-726G23.6, RP11-429G17.2, RP11-27G13.5, AC010655.1, RP11-467N20.11, IGHV1OR16-2, GS1-388B5.8, AC006445.1, KRTAP9-10P, ZNF736P4Y, IGHV1-68, FTLP18
